microRNA set: Cdkal1
Species: Mus musculus
Database: miEAA, NPInter mature

microRNAs (11):
mmu-miR-101a-3p, mmu-miR-148a-3p, mmu-miR-148b-3p, mmu-miR-152-3p, mmu-miR-1960, mmu-miR-1968-5p, mmu-miR-22-3p, mmu-miR-295-3p, mmu-miR-300-3p, mmu-miR-455-3p, mmu-miR-683
